ceramide cholinephosphotransferase activity
Homo sapiens, miEAA, miRPathDB GO Molecular function mature

microRNAs (2):
hsa-miR-548t-5p, hsa-miR-548az-5p
